Organism: Homo sapiens
Source: miEAA, NPInter mature

microRNAs (1):
hsa-miR-106a-3p

microRNA set: RP11-542A14.1
